# regulation of cell-matrix adhesion

Organism: Gallus gallus
Source: Gene Ontology annotations
Aspect: biological process
Evidence codes: IBA biological aspect of ancestor; IEA electronic annotation

Any process that modulates the frequency, rate or extent of attachment of a cell to the extracellular matrix.

Genes annotated directly (4):
- A0A8V1AFM6: involved in, IEA
- BST1 (bone marrow stromal cell antigen 1): involved in, IEA
- EMP2 (epithelial membrane protein 2): involved in, IBA; IEA
- THY1 (Thy-1 cell surface antigen): involved in, IEA

Further genes annotated to more specific terms (57):
- ABL1 (ABL proto-oncogene 1, non-receptor tyrosine kinase)
- ACER2 (alkaline ceramidase 2)
- AJAP1 (adherens junctions associated protein 1)
- ANKRD28 (ankyrin repeat domain 28)
- ARHGAP6 (Rho GTPase activating protein 6)
- BCL6 (BCL6 transcription repressor)
- CAPN2 (calpain 2)
- CASK (calcium/calmodulin dependent serine protein kinase)
- CD36 (CD36 molecule)
- CD3E (CD3 epsilon subunit of T-cell receptor complex)
- CDK6 (cyclin dependent kinase 6)
- COL16A1 (collagen type XVI alpha 1 chain)
- CUL5 (cullin 5)
- DLC1 (DLC1 Rho GTPase activating protein)
- DMD (dystrophin)
- DMTN (dematin actin binding protein)
- DUSP22 (dual specificity phosphatase 22)
- DUSP3 (dual specificity phosphatase 3)
- EFNA5 (ephrin A5)
- EPHA1 (EPH receptor A1)
- EPHA3 (EPH receptor A3)
- FAM107A (family with sequence similarity 107 member A)
- FERMT1 (fermitin family member 1)
- FERMT2 (fermitin family member 2)
- GDPD2 (glycerophosphodiester phosphodiesterase domain containing 2)
- GREM1 (gremlin 1, DAN family BMP antagonist)
- IQSEC1 (IQ motif and Sec7 domain 1)
- ITGB1BP1 (integrin subunit beta 1 binding protein 1)
- JAG1 (jagged canonical Notch ligand 1)
- JUP (junction plakoglobin)
- KDR (kinase insert domain receptor)
- MACF1 (microtubule-actin crosslinking factor 1)
- MMP2 (matrix metallopeptidase 2)
- MYOC (myocilin)
- NEXMIF (neurite extension and migration factor)
- NRP1 (neuropilin 1)
- PEAK1 (pseudopodium enriched atypical kinase 1)
- PHLDB2 (pleckstrin homology like domain family B member 2)
- PLEKHA2 (pleckstrin homology domain containing A2)
- PPM1F (protein phosphatase, Mg2+/Mn2+ dependent 1F)
- PRKCA (protein kinase C alpha)
- PTEN (phosphatase and tensin homolog)
- PTK2 (protein tyrosine kinase 2)
- PTK2B (protein tyrosine kinase 2 beta)
- PTPRJ (protein tyrosine phosphatase, receptor type J)
- RAC1 (ras-related C3 botulinum toxin substrate 1 (rho family, small GTP binding protein Rac1))
- RCC2 (regulator of chromosome condensation 2)
- RIN2 (Ras and Rab interactor 2)
- RNF7 (ring finger protein 7)
- SEMA3E (semaphorin 3E)
- SKAP1 (src kinase associated phosphoprotein 1)
- SLK (STE20 like kinase)
- TEK (TEK receptor tyrosine kinase)
- THBS1 (thrombospondin 1)
- UTRN (utrophin)
- VCL (vinculin)
- VEGFA (vascular endothelial growth factor A)

Identifier: GO:0001952
Parent terms: is a regulation of cell-substrate adhesion
Regulates: regulates cell-matrix adhesion
Child terms with annotated genes: negative regulation of cell-matrix adhesion (23); positive regulation of cell-matrix adhesion (28); regulation of focal adhesion assembly (38); regulation of endothelial cell-matrix adhesion (1)
